Systemic sclerosis
Homo sapiens, Harmonizome dataset GWAS Catalog SNP-Phenotype Associations

A scleroderma that is characterized by fibrosis (or hardening) of the skin and major organs, as well as vascular alterations, and autoantibodies. (Human Disease Ontology, DOID_418)

Link: https://www.ebi.ac.uk/gwas/search?query=Systemic sclerosis
Set type: phenotype
Association: gene-phenotype associations by manual GWAS curation
Measurement: genetic association by data aggregation from genome-wide association and other genetic association studies

Genes (9):
- HLA-DRA (major histocompatibility complex, class II, DR alpha)
- NOTCH4 (notch receptor 4)
- TNPO3 (transportin 3)
- STAT4 (signal transducer and activator of transcription 4)
- CD247 (CD247 molecule)
- TNIP1 (TNFAIP3 interacting protein 1)
- TSBP1 (testis expressed basic protein 1)
- SOX5 (SRY-box transcription factor 5)
- GRB10 (growth factor receptor bound protein 10)
